secretory granule
Homo sapiens, Harmonizome dataset COMPARTMENTS Curated Protein Localization Evidence Scores

A small subcellular vesicle, surrounded by a membrane, that is formed from the Golgi apparatus and contains a highly concentrated protein destined for secretion. Secretory granules move towards the periphery of the cell and upon stimulation, their membranes fuse with the cell membrane, and their protein load is exteriorized. Processing of the contained protein may take place in secretory granules. (Gene Ontology, GO_0030141)

Set type: cellular component
Association: protein-cellular component associations by integrating evidence from manual literature curation
Measurement: association by literature curation

Genes (275):
ANXA3, SNAP23, SLC30A5, CPA3, CRISP3, SERPINA5, RAB10, RAB14, SPINK5, LACRT, KLK7, KLK5, RACGAP1, NAPSA, ABCC4, ICA1, CARTPT, KNL1, ACRV1, SPARC, DBH, LAMP2, VEGFA, AZU1, SPAG9,
ABCA3, SPACA7, SPACA3, ELANE, MPO, TREML1, STX3, STX4, BRCA2, VWF, SELP, STXBP1, HPS4, ANXA11, LTF, VPS33B, SLC2A4, STXBP3, STXBP2, CRHBP, CTSH, SYT1, CTSG, CYLC1, THBS2,
FN1, ADAM8, SERPING1, F8, CD63, SERPINF2, F5, RAB26, LEFTY2, TOR1A, THBS1, DENND4C, GCG, APOA1, ALDOA, MYRIP, PLG, MMRN1, CD36, MYO5A, HRG, TMED10, VEGFC, SRGN, EXOC3,
SNAPIN, VEGFB, INS, PPBP, SERPINA1, CLU, KNG1, SCG5, GAS6, RAB11FIP5, SCG3, GIP, VEGFD, EQTN, POMC, ALB, CD9, ACR, RAB13, HGF, CA4, TGFB1, TGFB2, TGFB3, VAMP2,
VAMP8, ITPR1, SLC30A8, EXOC3L1, EGF, OLFM4, GHRL, A2M, SERPINE1, GHRHR, RAB4B, APP, ZP2, ASTL, CYBA, DEFA1B, CPE, ZP3, TMSB4X, SLC11A1, PF4, ECE1, ACTN4, PCSK2, PCSK1,
ACTN1, ACTN2, HILPDA, TIMP1, CUZD1, DMBT1, ITGB3, FGG, FGA, PDGFA, PDGFB, FGB, ITGA2B, CFD, IGF2, IGF1, PROS1, F13A1, ABCA12, DEFA5, CXADR, TF, DEFA1, DEFA3, HSPD1,
TMED2, SERPINE2, TEKT3, PCSK5, FABP9, IZUMO1, TFF3, SYT9, SYT4, CAPN11, GCK, GNAI3, SYT5, TMEM190, RAB3B, IFT88, AKAP3, OXT, PTPRN2, VPS13A, USP8, SLC18A2, ZG16, KCNQ1, ZPBP,
ITGB1, STX1A, IQUB, TEX101, KIT, RPH3AL, SMPD1, CRCP, SCAMP1, PCSK4, GKN1, ATP7A, GLIPR1L1, PLA2G2A, TRIP11, POMT1, SYT7, RAB37, PAM, CD46, RAB3D, SKIL, RAB27B, CATSPER4, CATSPER3,
ACP3, RAB27A, CALR, PCSK1N, SCG2, RAB7A, ZP1, CAV1, CAV2, ATP8B3, ATP6V0A2, TSSK2, SEMG2, ZPBP2, SEMG1, CCT6A, GNAT3, BSG, SFTPC, SYPL1, ARSA, AVP, SCGB1A1, STK31, ANGPTL6,
CAPZB, SYTL4, LAMP1, LAMP3, CLCA1, FSTL3, FLOT2, SUN1, TBC1D21, DYNLT4, FNDC3A, SYCN, SPACA1, PLA2G1B, HEXB, PLAT, DRD2, HGS, IL1B, RAB12, CAPZA3, GAL, RCBTB2, CAMP, TXNDC8,
PATE4, KLK13, TRIM36, SNORA29, NPPC, TRH, NCF2, SPESP1, SLIRP, CTNNA1, HCRT, VAMP3, RESP18, ITGA1, GARS1, ATP6V1E2, RAB3A, CHGA, CHGB, CDC42, PRL, DLD, TBXA2R, EBAG9, BMF
